Gene set: Craniofacial and skeletal defects
Species: Homo sapiens
Database: Enrichr library Rare Diseases GeneRIF Gene Lists
Set type: genes associated with a disease
Resource: https://www.ncbi.nlm.nih.gov/gene/about-generif

Genes (102):
- PEX6 (peroxisomal biogenesis factor 6)
- FAM111A (FAM111 trypsin like peptidase A)
- IFT57 (intraflagellar transport 57)
- DLX2 (distal-less homeobox 2)
- FGF23 (fibroblast growth factor 23)
- FGF10 (fibroblast growth factor 10)
- COLEC10 (collectin subfamily member 10)
- COL2A1 (collagen type II alpha 1 chain)
- RUNX2 (RUNX family transcription factor 2)
- PEX1 (peroxisomal biogenesis factor 1)
- MMP9 (matrix metallopeptidase 9)
- ANKH (ANKH inorganic pyrophosphate transport regulator)
- NFATC2 (nuclear factor of activated T cells 2)
- SOX9 (SRY-box transcription factor 9)
- FNDC3B (fibronectin type III domain containing 3B)
- RAD21 (RAD21 cohesin complex component)
- ESCO2 (establishment of sister chromatid cohesion N-acetyltransferase 2)
- LMNA (lamin A/C)
- IFT122 (intraflagellar transport 122)
- EFNB1 (ephrin B1)
- SEC31A (SEC31 homolog A, COPII component)
- RPS6KA3 (ribosomal protein S6 kinase A3)
- MASP1 (MBL associated serine protease 1)
- AXIN1 (axin 1)
- WNT5A (Wnt family member 5A)
- CWC27 (CWC27 spliceosome associated cyclophilin)
- PUF60 (poly(U) binding splicing factor 60)
- WDR35 (WD repeat domain 35)
- KCNJ16 (potassium inwardly rectifying channel subfamily J member 16)
- RAI1 (retinoic acid induced 1)
- BMPER (BMP binding endothelial regulator)
- ABL1 (ABL proto-oncogene 1, non-receptor tyrosine kinase)
- GSC (goosecoid homeobox)
- KCNJ2 (potassium inwardly rectifying channel subfamily J member 2)
- EBP (EBP cholestenol delta-isomerase)
- SKI (SKI proto-oncogene)
- SCARF2 (scavenger receptor class F member 2)
- TRPV4 (transient receptor potential cation channel subfamily V member 4)
- ERCC1 (ERCC excision repair 1, endonuclease non-catalytic subunit)
- TGFBR2 (transforming growth factor beta receptor 2)
- POR (cytochrome p450 oxidoreductase)
- TGFB3 (transforming growth factor beta 3)
- CHUK (component of inhibitor of nuclear factor kappa B kinase complex)
- SF3B4 (splicing factor 3b subunit 4)
- GPC6 (glypican 6)
- ROR2 (ROR family WNT receptor 2)
- WDR19 (WD repeat domain 19)
- FGFR1 (fibroblast growth factor receptor 1)
- NOTCH2 (notch receptor 2)
- SEC24D (SEC24 homolog D, COPII component)
- FLNA (filamin A)
- KCNH1 (potassium voltage-gated channel subfamily H member 1)
- NELL1 (neural EGFL like 1)
- RIT1 (Ras like without CAAX 1)
- HDAC4 (histone deacetylase 4)
- LONP1 (lon peptidase 1, mitochondrial)
- ACTB (actin beta)
- IFT43 (intraflagellar transport 43)
- DLX3 (distal-less homeobox 3)
- SALL4 (spalt like transcription factor 4)
- SEC24B (SEC24 homolog B, COPII component)
- FGFR2 (fibroblast growth factor receptor 2)
- WNT4 (Wnt family member 4)
- TGFB2 (transforming growth factor beta 2)
- CANT1 (calcium activated nucleotidase 1)
- CEP120 (centrosomal protein 120)
- SUFU (SUFU negative regulator of hedgehog signaling)
- DEL1P36 (Chromosome 1p36 deletion syndrome)
- KMT2A (lysine methyltransferase 2A)
- SMAD3 (SMAD family member 3)
- SEC23A (SEC23 homolog A, COPII component)
- CCN4 (cellular communication network factor 4)
- ZBTB16 (zinc finger and BTB domain containing 16)
- SRCAP (Snf2 related CREBBP activator protein)
- STIM1 (stromal interaction molecule 1)
- TBX15 (T-box transcription factor 15)
- ORAI1 (ORAI calcium release-activated calcium modulator 1)
- TMCO1 (transmembrane and coiled-coil domains 1)
- CREBBP (CREB binding lysine acetyltransferase)
- MAPK14 (mitogen-activated protein kinase 14)
- IHH (Indian hedgehog signaling molecule)
- SLC25A24 (solute carrier family 25 member 24)
- TSHZ1 (teashirt zinc finger homeobox 1)
- FGD1 (FYVE, RhoGEF and PH domain containing 1)
- XYLT1 (xylosyltransferase 1)
- GTF2IRD1 (GTF2I repeat domain containing 1)
- AMER1 (APC membrane recruitment protein 1)
- SATB2 (SATB homeobox 2)
- WLS (Wnt ligand secretion mediator)
- MYH3 (myosin heavy chain 3)
- TPM3 (tropomyosin 3)
- SETBP1 (SET binding protein 1)
- FAM20C (FAM20C golgi associated secretory pathway kinase)
- FOXL2 (forkhead box L2)
- TP53 (tumor protein p53)
- TRPS1 (transcriptional repressor GATA binding 1)
- SEC13 (SEC13 homolog, nuclear pore and COPII component)
- GDF5 (growth differentiation factor 5)
- ANKRD11 (ankyrin repeat domain 11)
- GJA1 (gap junction protein alpha 1)
- PITX2 (paired like homeodomain 2)
- ARCN1 (archain 1 coat protein complex I subunit delta)
